Organism: Homo sapiens
Source: Enrichr library DisGeNET
Set type: genes associated with a disease
Resource: https://www.disgenet.org

Genes (13):
DHODH FBN2 FRAS1 FREM1 FREM2 GRIP1 MYH3 NALCN RAB18 TBC1D20 TNNI2 TNNT3 TPM2

Gene list: Freeman-Sheldon syndrome
